Pyricularia oryzae 70-15: curated Gene Ontology annotations (part 3 of 3)
Source: UniProt-GOA
Evidence codes: EXP inferred from experiment; IC inferred by curator; IDA direct assay; IGC genomic context; IMP mutant phenotype; IPI physical interaction; ISS sequence or structural similarity; NAS non-traceable author statement; ND no data; RCA reviewed computational analysis; TAS traceable author statement

traversing start control point of mitotic cell cycle (biological process, GO:0007089)
- MGG_03291: involved in, ISS

tubulin complex assembly (biological process, GO:0007021)
- MGG_00899 (C-CAP/cofactor C-like domain-containing protein): involved in, ISS

ubiquitin-dependent protein catabolic process (biological process, GO:0006511)
- MGG_02516: involved in, ISS
- NPL4: involved in, ISS
- MGG_04147: involved in, ISS
- MGG_08745: involved in, ISS

ubiquitin-dependent protein catabolic process via the multivesicular body sorting pathway (biological process, GO:0043162)
- MGG_08868: involved in, ISS

vacuolar transport (biological process, GO:0007034)
- MGG_08827: involved in, ISS

vacuole fusion, non-autophagic (biological process, GO:0042144)
- MGG_01006 (DUF202 domain-containing protein): involved in, ISS

vesicle-mediated transport (biological process, GO:0016192)
- MGG_06700: involved in, ISS
- MGG_06025: involved in, ISS

CCR4-NOT complex (cellular component, GO:0030014)
- MGG_00632: part of, ISS

ESCRT I complex (cellular component, GO:0000813)
- MGG_08868: part of, ISS

GET complex (cellular component, GO:0043529)
- GET1: part of, ISS

GINS complex (cellular component, GO:0000811)
- MGG_04434: part of, ISS

Golgi apparatus (cellular component, GO:0005794)
- MGG_00993: located in, ISS
- MGG_06893: located in, ISS
- LRP1 (Low-density lipoprotein receptor-related protein 1): located in, EXP PMID:36774535
- MGG_07913: located in, ISS
- TVP18 (Golgi apparatus membrane protein TVP18): located in, ISS

Golgi membrane (cellular component, GO:0000139)
- MGG_07284: located in, ISS
- MGG_11279: located in, ISS
- MGG_06735: located in, ISS
- MGG_10668: located in, ISS
- YOP1 (Protein YOP1): located in, ISS
- ATG9 (Autophagy-related protein 9): located in, ISS

Noc1p-Noc2p complex (cellular component, GO:0030690)
- MGG_08867: part of, ISS
- MGG_06346: part of, ISS

Noc2p-Noc3p complex (cellular component, GO:0030691)
- MGG_08867: part of, ISS

Prp19 complex (cellular component, GO:0000974)
- CWC2: part of, ISS

RNA polymerase II, core complex (cellular component, GO:0005665)
- MGG_03321: part of, ISS

RNA polymerase II, holoenzyme (cellular component, GO:0016591)
- MGG_12920: part of, ISS

Sec62/Sec63 complex (cellular component, GO:0031207)
- MGG_04412: part of, ISS

TIM23 mitochondrial import inner membrane translocase complex (cellular component, GO:0005744)
- MGG_07730: part of, ISS

TORC1 complex (cellular component, GO:0031931)
- MGG_07284: part of, ISS

TORC2 complex (cellular component, GO:0031932)
- MGG_07284: part of, ISS

TRAPP complex (cellular component, GO:0030008)
- MGG_17698: part of, ISS
- MGG_00708: part of, ISS

Tea1 cell-end complex (cellular component, GO:0031500)
- MGG_02875: part of, ISS

U1 snRNP (cellular component, GO:0005685)
- MGG_03758: part of, ISS

U4/U6 x U5 tri-snRNP complex (cellular component, GO:0046540)
- MGG_03636: part of, ISS
- MGG_01095: part of, ISS

actin cortical patch (cellular component, GO:0030479)
- MGG_04616: located in, ISS

actomyosin contractile ring (cellular component, GO:0005826)
- MGG_03235: located in, ISS

box C/D methylation guide snoRNP complex (cellular component, GO:0031428)
- MGG_07915: part of, ISS

cell cortex of cell tip (cellular component, GO:0051285)
- MGG_02875: located in, ISS
- MGG_03235: located in, ISS

cell tip (cellular component, GO:0051286)
- MGG_02923: located in, ISS
- MGG_02878: located in, ISS
- MGG_02875: located in, ISS

cellular bud (cellular component, GO:0005933)
- MGG_07310: located in, ISS

cellular bud neck (cellular component, GO:0005935)
- MGG_06043: located in, ISS
- MGG_07310: located in, ISS

cellular bud tip (cellular component, GO:0005934)
- MGG_07997: located in, ISS

cellular_component (cellular component, GO:0005575)
- MGG_09297: is active in, ND
- MGG_08589: is active in, ND
- MGG_00220: is active in, ND
- MGG_03494: is active in, ND
- MGG_12594: is active in, ND
- MGG_02612 (3-oxoacyl-[acyl-carrier-protein] reductase): is active in, ND
- MGG_04556: is active in, ND
- MGG_10412: is active in, ND
- MGG_13132: is active in, ND
- MGG_08041: is active in, ND

chromatin (cellular component, GO:0000785)
- MGG_01076: located in, ISS

clathrin-coated vesicle (cellular component, GO:0030136)
- MGG_05030 (LDB19 N-terminal domain-containing protein): located in, ISS

condensin complex (cellular component, GO:0000796)
- MGG_08841: part of, ISS

cyclin-dependent protein kinase holoenzyme complex (cellular component, GO:0000307)
- MGG_02088: part of, ISS

cytoplasm (cellular component, GO:0005737)
- MGG_12920: located in, ISS
- MGG_09481: located in, ISS
- TSR3 (18S rRNA aminocarboxypropyltransferase): located in, ISS
- FYV10: located in, ISS
- MGG_12288: located in, ISS
- MGG_02668 (Mitochondrial pyruvate carrier): located in, ISS
- MGG_03615: located in, ISS
- MGG_00899: located in, ISS
- HOG1: located in, ISS
- ATG3 (Autophagy-related protein 3): located in, ISS
- MGG_00153: located in, ISS
- MGG_01047: located in, ISS
- MGG_00632: located in, ISS
- MGG_00369: located in, ISS
- GAS2 (Appressoria-specific virulence factor GAS2): located in, EXP PMID:12215509
- HAT1: located in, EXP PMID:30776962
- MGG_00814: located in, ISS
- MGG_04698 (PQ-loop repeat-containing protein 2): located in, ISS
- MGG_04378 (Integral membrane protein): located in, ISS
- MGG_08841: located in, ISS
- MSN2: located in, EXP PMID:24405033; located in, EXP PMID:36774535
- IML2 (Inclusion body clearance protein IML2): located in, ISS
- MGG_06043: located in, ISS
- RAM1: located in, IDA PMID:31250536
- SDS23 (Protein SDS23): located in, ISS
- MGG_05662: located in, ISS
- MGG_02516: located in, ISS
- GSK1: located in, EXP PMID:28424497
- MGG_13006: located in, ISS
- ATG4 (Cysteine protease ATG4): located in, EXP PMID:19923912
- NTH1: located in, ISS
- MGG_17979 (CHCH domain-containing protein): located in, ISS
- MGG_09210: located in, ISS
- ACE1 (Polyketide synthase-nonribosomal peptide synthetase ACE1): located in, EXP PMID:15319478
- GAS1 (Appressoria-specific virulence factor GAS1): located in, EXP PMID:12215509
- MGG_00872: located in, ISS
- VELB (Velvet complex subunit B): located in, ISS
- ATG1: located in, EXP PMID:17416896
- MGG_01311: located in, ISS
- MGG_06605: located in, ISS
- MDM34: located in, ISS
- VEA (Developmental and secondary metabolism regulator veA): located in, ISS
- TRX2 (Thioredoxin-2): located in, EXP PMID:27059015
- MGG_12137 (Lysine decarboxylase): located in, ISS
- EFM4: located in, ISS
- MGG_07330 (GAF domain-containing protein): located in, ISS
- SFH5: located in, ISS
- MGG_04147: located in, ISS
- YAE1: located in, ISS
- MGG_08745: located in, ISS
- DUS3: located in, ISS
- MGG_08069 (DUF410 domain-containing protein): located in, ISS
- MGG_01087: located in, ISS

cytoplasmic vesicle membrane (cellular component, GO:0030659)
- ATG9: located in, EXP PMID:19556868

cytosol (cellular component, GO:0005829)
- MGG_12920: located in, ISS
- MGG_04586: located in, ISS
- FYV10: located in, ISS
- MGG_05030: located in, ISS
- MGG_16744: located in, ISS
- MGG_03847 (DUF1445 domain-containing protein): located in, ISS
- MGG_03636: located in, ISS
- MGG_10441 (Alpha/beta hydrolase fold-3 domain-containing protein): located in, ISS
- MGG_06082: located in, ISS
- ALKB1: located in, ISS
- MGG_06937: located in, ISS
- MGG_06669: located in, ISS
- MGG_01113: located in, ISS
- MGG_06564: located in, ISS
- MGG_02878: located in, ISS
- MGG_00814: located in, ISS
- VPS35: located in, ISS
- MGG_08841: located in, ISS
- MGG_03758: located in, ISS
- MGG_07913: located in, ISS
- MGG_00588 (NADH:ubiquinone oxidoreductase intermediate-associated protein 30 domain-containing protein): located in, ISS
- MGG_12973 (Urg3): located in, ISS
- MGG_05662: located in, ISS
- MGG_06732 (Queuosine 5'-phosphate N-glycosylase/hydrolase): located in, ISS
- MGG_06700: located in, ISS
- MGG_06186 (Uncharacterized protein): located in, ISS
- MGG_12709: located in, ISS
- MGG_03321: located in, ISS
- EGD1: located in, ISS
- MGG_01675: located in, ISS
- MGG_05318 (UDENN domain-containing protein): located in, ISS
- MGG_00708: located in, ISS
- MGG_04434: located in, ISS
- MGG_01311: located in, ISS
- MGG_09204 (Carboxymuconolactone decarboxylase-like domain-containing protein): located in, ISS
- MGG_01045: located in, ISS
- NPL4: located in, ISS
- MGG_10831 (ER membrane protein complex subunit 3): located in, ISS
- MGG_09217: located in, ISS
- SFH5: located in, ISS
- MGG_07524: located in, ISS
- MGG_00839: located in, ISS
- MGG_04898 (Protein PBDC1 homolog): located in, ISS

cytosolic small ribosomal subunit (cellular component, GO:0022627)
- MGG_01113: part of, ISS

division septum (cellular component, GO:0000935)
- MGG_02923: located in, ISS
- MGG_16744: located in, ISS
- MGG_02878: located in, ISS
- MGG_17698: located in, ISS
- MGG_02875: located in, ISS

eisosome (cellular component, GO:0032126)
- MGG_00153: located in, ISS

endomembrane system (cellular component, GO:0012505)
- MGG_06025: located in, ISS

endoplasmic reticulum (cellular component, GO:0005783)
- MGG_10200: located in, ISS
- MGG_06893: located in, ISS
- MGG_03529 (Integral membrane protein): located in, ISS
- MGG_08856: located in, ISS
- LRP1: located in, EXP PMID:36774535
- MGG_07997: located in, ISS
- MGG_02878: located in, ISS
- MGG_12462: located in, ISS
- ABM (Jasmonate monooxygenase ABM): located in, EXP PMID:26258762
- MGG_04128 (DUF1237 domain-containing protein): located in, ISS
- MGG_06025: located in, ISS
- MGG_00194 (Protein rds1): located in, ISS
- MGG_00708: located in, ISS
- MGG_06209: located in, ISS
- NPL4: located in, ISS
- MGG_04412: located in, ISS
- GET1: located in, ISS
- MGG_01452: located in, ISS
- MGG_05020: located in, ISS

endoplasmic reticulum membrane (cellular component, GO:0005789)
- MGG_11279: located in, ISS
- MGG_08856: located in, ISS
- ALG10: located in, ISS
- ATG2 (Autophagy-related protein 2): located in, ISS
- YOP1: located in, ISS
- MGG_03122: located in, ISS
- MGG_04412: located in, ISS
- SFH5: located in, ISS
- ATG9: located in, ISS
- SEC11: located in, ISS
- MGG_05020: located in, ISS

endosome (cellular component, GO:0005768)
- MGG_08868: located in, ISS
- LRP1: located in, NAS PMID:36774535
- SDH1: located in, ISS
- VPS35: located in, ISS
- MGG_07913: located in, ISS

endosome membrane (cellular component, GO:0010008)
- MGG_07284: located in, ISS
- SNX4 (Sorting nexin-4): located in, ISS

exocyst (cellular component, GO:0000145)
- MGG_03235: part of, ISS

extracellular region (cellular component, GO:0005576)
- HTR2 (Host transcription reprogramming factor 2): located in, EXP PMID:33203871
- MGG_08054: located in, IDA PMID:30610168
- MGG_07997: located in, ISS
- MPG1 (Class I hydrophobin MPG1): located in, EXP PMID:15773983; located in, EXP PMID:12239409
- HTR1 (Host transcription reprogramming factor 1): located in, EXP PMID:33203871
- PWL2 (Secreted effector PWL2): located in, EXP PMID:38653755; located in, EXP PMID:26472068; located in, EXP PMID:30182232
- LPMO13A (AA13 family lytic polysaccharide monooxygenase A): located in, EXP PMID:27397613
- NIS1 (Necrosis-inducing secreted protein 1): located in, EXP PMID:30584105
- MGG_08499: located in, ISS
- MHP1 (Class II hydrophobin MHP1): located in, EXP PMID:27142249
- ABM: located in, EXP PMID:26258762
- slp1 (Secreted LysM effector slp1): located in, EXP PMID:22267486
- BAS4 (Biotrophy-associated secreted protein 4): located in, EXP PMID:19357089; located in, EXP PMID:20435900
- abfB: located in, EXP PMID:23159799; located in, EXP PMID:27764242
- BAS1 (Biotrophy-associated secreted protein 1): located in, EXP PMID:19357089
- CUT1: located in, ISS
- MC69 (Secreted virulence factor MC69): located in, EXP PMID:22589729
- BAS2 (Biotrophy-associated secreted protein 2): located in, EXP PMID:19357089
- egl1: located in, EXP PMID:18247030
- CUT2: located in, EXP PMID:27142249; located in, EXP PMID:17704215
- BAS3 (Biotrophy-associated secreted protein 3): located in, EXP PMID:19357089

extrinsic component of cytoplasmic side of plasma membrane (cellular component, GO:0031234)
- MGG_07284: located in, ISS

fungal-type cell wall (cellular component, GO:0009277)
- MGG_07997: located in, ISS
- MGG_06189: located in, ISS

fungal-type vacuole (cellular component, GO:0000324)
- MGG_07478 (LCCL domain-containing protein): located in, ISS

fungal-type vacuole membrane (cellular component, GO:0000329)
- MGG_00993: located in, ISS
- MGG_04698: located in, ISS
- MGG_12462: located in, ISS
- MGG_08827: located in, ISS

glyoxysome (cellular component, GO:0009514)
- ICL1: located in, ISS

histone deacetylase complex (cellular component, GO:0000118)
- MGG_01076: part of, ISS

host apoplast (cellular component, GO:0140593)
- MGG_08054: located in, IMP PMID:30610168

host cell cytoplasm (cellular component, GO:0030430)
- PWL2: located in, EXP PMID:20435900; located in, EXP PMID:30182232; located in, EXP PMID:38653755
- NIS1: located in, EXP PMID:30584105
- BAS1: located in, EXP PMID:19357089; located in, EXP PMID:20435900

host cell nucleus (cellular component, GO:0042025)
- MGG_04776: located in, EXP PMID:38519521
- HTR2: located in, EXP PMID:33203871
- HTR1: located in, EXP PMID:33203871
- MGG_18041: located in, EXP PMID:23204406

lipid droplet (cellular component, GO:0005811)
- SNX4: located in, ISS
- MGG_06001 (FCP1 homology domain-containing protein): located in, EXP PMID:37581021

mRNA cleavage and polyadenylation specificity factor complex (cellular component, GO:0005847)
- MGG_06570: part of, ISS
- MGG_10820: part of, ISS

mRNA cleavage factor complex (cellular component, GO:0005849)
- MGG_06570: part of, ISS

membrane (cellular component, GO:0016020)
- MGG_10200: located in, ISS
- MGG_06893: located in, ISS
- MGG_03529: located in, ISS
- MGG_07795: located in, IGC PMID:17324274
- MGG_00832: located in, IGC PMID:17324274
- MGG_02878: located in, ISS
- MGG_04378: located in, ISS
- CHS7 (Chitin synthase 7): located in, EXP PMID:19161355
- MGG_12462: located in, ISS
- ABA1: located in, IGC PMID:17324274
- MGG_04128: located in, ISS
- MGG_06025: located in, ISS
- MGG_09920: located in, IGC PMID:17324274
- MGG_06134: located in, ISS
- MGG_06605: located in, ISS
- MGG_03821: located in, IGC PMID:17324274
- MGG_06209: located in, ISS
- MGG_01045: located in, ISS
- TVP18: located in, ISS
- MGG_09096 (Heterokaryon incompatibility domain-containing protein): located in, RCA
- MGG_10831: located in, ISS
- MGG_01925: located in, IGC PMID:17324274
- MGG_03735: located in, ISS
- MGG_16917: located in, IGC PMID:17324274
- MGG_03352: located in, IGC PMID:17324274
- MGG_08494: located in, IGC PMID:17324274

microtubule (cellular component, GO:0005874)
- MGG_02875: located in, ISS

microtubule cytoskeleton (cellular component, GO:0015630)
- MGG_02875: located in, ISS

mitochondrial envelope (cellular component, GO:0005740)
- MGG_07532: located in, ISS

mitochondrial inner membrane (cellular component, GO:0005743)
- MGG_06004: located in, ISS
- MGG_02657: located in, ISS
- MGG_09886: located in, ISS

mitochondrial intermembrane space (cellular component, GO:0005758)
- MGG_17979: located in, ISS
- CCP1: located in, ISS

mitochondrial large ribosomal subunit (cellular component, GO:0005762)
- MGG_08906: part of, ISS

mitochondrial matrix (cellular component, GO:0005759)
- CAF17 (Iron-sulfur cluster assembly factor IBA57 homolog, mitochondrial): located in, ISS
- MGG_07730: located in, ISS
- MGG_17437 (Succinate dehydrogenase assembly factor 3, mitochondrial): located in, ISS
- MGG_06993: located in, ISS
- CCP1: located in, ISS

mitochondrial membrane (cellular component, GO:0031966)
- SNX4: located in, ISS

mitochondrial nucleoid (cellular component, GO:0042645)
- MGG_10569: located in, ISS

mitochondrial outer membrane (cellular component, GO:0005741)
- MGG_11279: located in, ISS
- MGG_00153: located in, ISS
- CBR1: located in, ISS
- MDM34: located in, ISS
- MMM1: located in, ISS
- MGG_03741 (PhoD-like phosphatase domain-containing protein): located in, ISS

mitochondrial small ribosomal subunit (cellular component, GO:0005763)
- RSM25: part of, ISS

mitochondrion (cellular component, GO:0005739)
- MGG_02668: located in, ISS
- MGG_11279: located in, ISS
- MGG_09486 (HAD superfamily phosphatase): located in, ISS
- MGG_03847: located in, ISS
- MGG_00153: located in, ISS
- MGG_01741: located in, ISS
- MGG_01047: located in, ISS
- MGG_05383: located in, ISS
- RSM25: located in, ISS
- MGG_10569: located in, ISS
- MGG_07730: located in, ISS
- MGG_08867: located in, ISS
- AUH1 (Methylglutaconyl-CoA hydratase 1, mitochondrial): located in, EXP PMID:32431008
- MGG_06004: located in, ISS
- MGG_07532: located in, ISS
- MGG_18135: located in, ISS
- MGG_13005 (Sulfhydryl oxidase): located in, ISS
- MGG_06134: located in, ISS
- MGG_02657: located in, ISS
- MGG_09204: located in, ISS
- MDM34: located in, ISS
- MMM1: located in, ISS
- MGG_06993: located in, ISS
- MGG_06189: located in, ISS
- MGG_03741: located in, ISS
- MGG_09886: located in, ISS
- MGG_04135: located in, ISS
- UTP10: located in, ISS
- MGG_08906: located in, ISS

molybdopterin synthase complex (cellular component, GO:1990140)
- cnxH: part of, ISS

nascent polypeptide-associated complex (cellular component, GO:0005854)
- EGD1: part of, ISS

nuclear envelope (cellular component, GO:0005635)
- MGG_10116: located in, ISS
- MGG_00708: located in, ISS
- STS1: located in, ISS

nuclear membrane (cellular component, GO:0031965)
- STS1: located in, ISS
- MGG_03735: located in, ISS

nuclear outer membrane-endoplasmic reticulum membrane network (cellular component, GO:0042175)
- MGG_06082: located in, ISS
- NPL4: located in, ISS

nucleolar chromatin (cellular component, GO:0030874)
- MGG_01076: located in, ISS

nucleolus (cellular component, GO:0005730)
- MGG_03270: located in, ISS
- MGG_10184 (25S rRNA adenine-N(1) methyltransferase): located in, ISS
- UTP25 (U3 small nucleolar RNA-associated protein 25): located in, ISS
- MGG_10116: located in, ISS
- MGG_00087: located in, ISS
- MGG_06937: located in, ISS
- MGG_07008: located in, ISS
- MGG_17694: located in, ISS
- MGG_05662: located in, ISS
- MGG_07915: located in, ISS
- MGG_01078: located in, ISS
- MGG_03291: located in, ISS
- MGG_01087: located in, ISS

nucleoplasm (cellular component, GO:0005654)
- MGG_10116: located in, ISS

nucleus (cellular component, GO:0005634)
- MGG_12920: located in, ISS
- MGG_04586: located in, ISS
- MGG_03270: located in, ISS
- MGG_10184: located in, ISS
- MGG_09481: located in, ISS
- TSR3: located in, ISS
- FYV10: located in, ISS
- UTP25: located in, ISS
- LAE1: located in, ISS
- MGG_03615: located in, ISS
- MGG_05030: located in, ISS
- MGG_16744: located in, ISS
- HOG1: located in, ISS
- STU1 (Cell pattern formation-associated protein STU1): located in, ISS
- IPI1 (Pre-rRNA-processing protein IPI1): located in, ISS
- MGG_00351 (Fanconi-associated nuclease): located in, ISS
- MGG_03847: located in, ISS
- MGG_01076: located in, ISS
- MGG_06916: located in, ISS
- MGG_03636: located in, ISS
- MGG_10441: located in, ISS
- MGG_10116: located in, ISS
- ALKB1: located in, ISS
- MGG_06669: located in, ISS
- MGG_07008: located in, ISS
- MGG_01095: located in, ISS
- MGG_00632: located in, ISS
- MGG_06564: located in, ISS
- MGG_02878: located in, ISS
- HAT1: located in, EXP PMID:30776962
- MGG_08867: located in, ISS
- MGG_12308: located in, ISS
- MGG_08841: located in, ISS
- MGG_03758: located in, ISS
- MSN2: located in, EXP PMID:36774535; located in, EXP PMID:24405033
- IML2: located in, ISS
- MGG_06043: located in, ISS
- MGG_00588: located in, ISS
- MGG_03248: located in, ISS
- SDS23: located in, ISS
- MGG_12973: located in, ISS
- MGG_05662: located in, ISS
- LDB1 (Transcriptional activator LDB1): located in, EXP PMID:20831406
- MGG_13006: located in, ISS
- ATG4: located in, ISS
- MGG_17979: located in, ISS
- MGG_06700: located in, ISS
- MGG_06186: located in, ISS
- MGG_12709: located in, ISS
- MGG_03321: located in, ISS
- EGD1: located in, ISS
- MGG_05721: located in, ISS
- MGG_06570: located in, ISS
- MGG_00872: located in, ISS
- MGG_01675: located in, ISS
- VELB: located in, ISS
- MGG_05318: located in, ISS
- MGG_07915: located in, ISS
- MGG_00708: located in, ISS
- MGG_04434: located in, ISS
- MGG_10820: located in, ISS
- MGG_09204: located in, ISS
- VEA: located in, ISS
- CON7 (C2H2 finger domain transcription factor CON7): located in, EXP PMID:17378924
- NPL4: located in, ISS
- MGG_12137: located in, ISS
- MPH1: located in, ISS
- MGG_07330: located in, ISS
- MGG_09217: located in, ISS
- MGG_03291: located in, ISS
- MGG_04147: located in, ISS
- YAE1: located in, ISS
- VOSA (Spore development regulator VOSA): located in, ISS
- BIP1 (Transcription factor BIP1): located in, EXP PMID:38252628
- MIG1 (MADS-box MEF2 type transcription factor MIG1): located in, EXP PMID:18344407
- MGG_08745: located in, ISS
- MGG_01990: located in, EXP PMID:35055065
- STS1: located in, ISS
- MGG_03235: located in, ISS
- MGG_03735: located in, ISS
- DUS3: located in, ISS
- MGG_07524: located in, ISS
- MGG_01087: located in, ISS
- MGG_00839: located in, ISS
- MGG_04898: located in, ISS

outer plaque of spindle pole body (cellular component, GO:0005824)
- MGG_05318: located in, ISS

pericentric heterochromatin (cellular component, GO:0005721)
- MGG_12709: located in, ISS

peroxisomal importomer complex (cellular component, GO:1990429)
- PEX33: part of, IDA PMID:30905264
- PEX13: part of, IDA PMID:30905264
- PEX14: part of, IDA PMID:30905264

peroxisomal membrane (cellular component, GO:0005778)
- PEX33: located in, IDA PMID:27571711
- PEX13: located in, IDA PMID:30905264
- PEX14: located in, IDA PMID:30905264

peroxisome (cellular component, GO:0005777)
- DCI1: located in, EXP PMID:36774535

phagophore assembly site (cellular component, GO:0000407)
- ATG3: located in, EXP PMID:30776962
- HAT1: located in, EXP PMID:30776962
- ATG4: located in, ISS

phagophore assembly site membrane (cellular component, GO:0034045)
- SNX4: located in, ISS
- ATG16 (Autophagy protein 16): located in, ISS
- ATG2: located in, ISS
- ATG14 (Autophagy-related protein 14): located in, EXP PMID:28067330
- ATG1: located in, ISS
- ATG9: located in, EXP PMID:30776962; located in, EXP PMID:19556868

plasma membrane (cellular component, GO:0005886)
- RAS2 (Ras-like protein 2): located in, EXP PMID:31250536
- MGG_01047: located in, ISS
- MGG_06937: located in, ISS
- MGG_07997: located in, ISS
- RAS1 (Ras-like protein 1): located in, EXP PMID:15846337
- MGG_06189: located in, ISS
- MGG_03741: located in, ISS
- MSB2 (Cell surface sensor MSB2): located in, EXP PMID:21283781
- MGG_01452: located in, ISS

preribosome, small subunit precursor (cellular component, GO:0030688)
- MGG_07524: part of, ISS

protein-containing complex (cellular component, GO:0032991)
- MGG_07913: part of, ISS

proton-transporting ATP synthase complex (cellular component, GO:0045259)
- MGG_04135: part of, ISS

pyruvate dehydrogenase complex (cellular component, GO:0045254)
- MGG_10569: part of, ISS

replication fork (cellular component, GO:0005657)
- MGG_03248: located in, ISS

retromer complex (cellular component, GO:0030904)
- VPS35: part of, ISS

ribonucleoprotein complex (cellular component, GO:1990904)
- MGG_06082: part of, ISS

site of polarized growth (cellular component, GO:0030427)
- MGG_07310: located in, ISS

sno(s)RNA-containing ribonucleoprotein complex (cellular component, GO:0005732)
- MGG_03270: part of, ISS
- MGG_16744: part of, ISS
- MGG_07008: part of, ISS
- MGG_07915: part of, ISS
- UTP10: part of, ISS

spindle (cellular component, GO:0005819)
- MGG_16744: located in, ISS

spindle pole body (cellular component, GO:0005816)
- MGG_16744: located in, ISS
- MGG_06564: located in, ISS
- MGG_02878: located in, ISS
- MGG_12308: located in, ISS
- MGG_17698: located in, ISS
- MGG_03248: located in, ISS
- MGG_03235: located in, ISS
- MGG_03735: located in, ISS

spliceosomal complex (cellular component, GO:0005681)
- MGG_01095: part of, ISS
- MGG_12308: part of, ISS
- MGG_00102: part of, ISS

vacuolar membrane (cellular component, GO:0005774)
- MGG_01006: located in, ISS
- MGG_06752 (Vacuolar membrane protease): located in, ISS
- ATG14: located in, ISS
- ATG8: located in, ISS
- ATG9: located in, EXP PMID:19556868
- MSB2: located in, EXP PMID:21283781

vacuole (cellular component, GO:0005773)
- YPT7 (Ypt/Rab-type GTPase ypt7): located in, EXP PMID:25991510
- TRX2: located in, EXP PMID:27059015
- MGG_08827: located in, ISS
